Organism: Mus musculus
Source: miEAA, GO Annotations indirect mature

microRNAs (3):
- mmu-miR-34b-5p
- mmu-miR-758-3p
- mmu-miR-223-3p

microRNA set: negative regulation of retrograde trans-synaptic signaling by neuropeptide (GO:1905433)
